Organism: Homo sapiens
Source: Enrichr library BioPlex 2017
Set type: proteins that physically interact with the named protein or belong to its complex
Resource: http://bioplex.hms.harvard.edu/

Genes (10):
CD70, CILK1, FAM234B, GLMP, IL27RA, LRFN4, PDGFRB, SAPCD2, SIGLECL1, VSIG1

Set: DEPDC1
